Alagille syndrome pathway
Homo sapiens, Rat Genome Database Pathway Ontology annotations

Alagille syndrome is a developmental disease characterized by defects in heart, as well as liver, skeleton and eye. Abnormalities of the central nervous system are also found. The disease is associated with mutations across the entire Jag1 gene.

Identifier: PW:0000349
Parent terms: is a congenital heart defects pathway
Evidence codes: TAS traceable author statement

Genes annotated directly (1):
- JAG1 (jagged canonical Notch ligand 1): TAS PMID:15057910
